Organism: Homo sapiens
Source: Harmonizome dataset CTD Gene-Disease Associations
Set type: disease
Association: gene-disease associations by manual literature curation
Measurement: association by literature curation

Genes (1):
OGDH

Set: Alpha-ketoglutarate dehydrogenase deficiency
Oxoglutaric aciduria is a very rare tricarboxylic acid cycle disorder (see this term), resulting from a deficiency in alpha-ketoglutarate dehydrogenase (one of the three subunits of the alpha-ketoglutarate dehydrogenase complex), that most often presents in the neonatal period with hypotonia, severe encephalopathy, extrapyramidal signs, pyramidal tract dysfunction and seizures and that frequently results in death in early childhood. Metabolic acidosis, elevated lactate and glutamate levels and variable degrees of glutaric aciduria are noted. Sudden death, myocardiopathy, and hepatic disorders have also been reported in some cases. (Orphanet Rare Disease Ontology, Orphanet_31)
Link: http://ctdbase.org/detail.go?type=disease&acc=MESH:C536582
